X-linked congenital hemolytic anemia
Saccharomyces cerevisiae S288C, Alliance of Genome Resources disease annotations

A congenital hemolytic anemia characterized by mild congenital hemolytic anemia without morphologic red cell abnormalities that has material basis in hemizygous mutation in the ATP11C gene on chromosome Xq27.1.

Identifier: DOID:0111846
Synonyms: ATP11C-RELATED CONDITION; HACXL
Parent terms: is a X-linked recessive disease; is a congenital hemolytic anemia
Evidence codes: IEA electronic annotation

Associated genes (1):
- DNF3 (aminophospholipid-translocating P4-type ATPase DNF3): implicated via orthology, IEA based on ATP11C (Hsa)
